Organism: Homo sapiens
Source: Enrichr library Rare Diseases GeneRIF Gene Lists
Set type: genes associated with a disease
Resource: https://www.ncbi.nlm.nih.gov/gene/about-generif

Genes (18):
CACNA1A, GABRA3, ABCC9, ATP1B1, SLC12A3, ATP1B4, ATP1A1, KCNJ2, KCNJ18, ATP1B2, CACNA1S, SCN4A, CACNA1D, KCNJ11, CACNA1C, KCNE3, ATP1A2, ADRB2

Set: Hypokalemic periodic paralysis
